# histone H4K20 demethylase activity

Organism: Macaca mulatta
Source: Gene Ontology annotations
Aspect: molecular function
Evidence codes: IBA biological aspect of ancestor; IEA electronic annotation

Catalysis of the removal of the methyl group from a modified lysine residue at position 20 of the histone H4 protein. This is a dioxygenase reaction that is dependent on Fe(II) and 2-oxoglutarate.

Genes annotated directly (1):
- RSBN1 (round spermatid basic protein 1): enables, IBA; IEA

Genes annotated directly: enables, IEA (6):
KDM7A PHF8 RAD23A RAD23B KDM1A PHF2

Identifier: GO:0035575
Synonyms: histone demethylase activity (H4-K20 specific); histone demethylase activity (H4K20-specific); histone H4-K20 demethylase activity; histone H4-methyl-lysine-20 demethylase activity; histone H4K20me demethylase activity
Parent terms: is a 2-oxoglutarate-dependent dioxygenase activity; is a histone H4 demethylase activity
